Organism: Rattus norvegicus
Source: Rat Genome Database disease ontology annotations
Evidence codes: ISO sequence orthology

Genes annotated directly (4):
- Dusp1 (dual specificity phosphatase 1): ISO PMID:16515552
- App: ISO from CTD PMID:27567873
- Ttr (transthyretin): ISO PMID:15793844
- Psen1 (presenilin 1): ISO from CTD PMID:27567873

Further genes annotated to more specific terms (8):
Apoa1, Clu, F10, F2, Gsn, Pkp2, Tacstd2, Tgfbi

Disease: Amyloid Neuropathies
Disorders of the peripheral nervous system associated with the deposition of AMYLOID in nerve tissue. Familial, primary (nonfamilial), and secondary forms have been described. Some familial subtypes demonstrate an autosomal dominant pattern of inheritance. Clinical manifestations include sensory loss, mild weakness, autonomic dysfunction, and CARPAL TUNNEL SYNDROME. (Adams et al., Principles of Neurology, 6th ed, p1349)
Identifier: DOID:9006478
Synonyms: Amyloid Neuropathy; Amyloid Polyneuropathies; Amyloid Polyneuropathy; Secondary Amyloid Neuropathies; Secondary Amyloid Neuropathy
Parent terms: is a peripheral nervous system disease; is a amyloidosis
Child terms with annotated genes: Familial Amyloid Polyneuropathies (9)
